Gene set: MP_DECREASED_URINE_OSMOLALITY
Species: Mus musculus
Database: MSigDB 2026.2.Mm, Mammalian Phenotype Ontology
Description: reduction in the amount of ions in the urine compared to the normal state
Exact source: MP:0002988

Members (53):
Ift88 Cd63 Clcnka Kctd1 Sirt1 Gnas Avpr2 Ptger1 Slc5a2 Aqp3 Umod Atp6v1b1 Clcnkb Grn Tfap2b Ace Scarb2 Lin7c Nedd4l Slc2a9 Mpv17 Avp Adcy6 Akr1b1 Aqp11
Kcnj1 Cyp11b2 Npr3 Slc14a2 Sctr Slc14a1 Pla2g4a Aqp2 Vamp8 Cln3 Cldn2 Wwtr1 Slc4a1 Slc4a4 Bsnd Ren1 Agt Aqp1 Aqp4 Ppp3ca Uox Nlrp6 Col4a1 Cltrn Tgfb1
Aplnr Slc4a11 Slc12a1
